regulation of vascular endothelial cell proliferation
Homo sapiens, Harmonizome dataset GO Biological Process Annotations 2025

Link: http://amigo.geneontology.org/amigo/term/GO:1905562
Set type: biological process
Association: gene-biological process associations from curated gene annotations
Measurement: association by literature curation

Genes (19):
ADAM17, AKT3, APLN, CCL2, COL4A3, DAND5, FGF13, FGFR1, FLT1, HMGB1, IGF2, ITGA4, MDK, MEF2C, PDPK1, PLCG1, PPARG, SIRT6, SLC39A9
